Gene list: SW982
Species: Homo sapiens
Database: Harmonizome dataset DepMap CRISPR Gene Dependency
Link: https://depmap.org/portal/cell_line/ACH-001274
Set type: cell line
Association: gene-cell line associations by sensitivity of cell line to gene knockdown
Measurement: relative cell proliferation

Genes (1070):
MAGEC1 LYAR GCC1 AWAT2 CRELD2 COL9A3 LSM14B COL1A2 C11orf71 CDKN1B LRP12 TSPAN4 KIRREL3 CHRNA4 SLC16A13 TM4SF18 GRM4 ANKRD40 CCNG1 EBAG9 FGF20 AJAP1 MAB21L4 ZSCAN2 IAH1
WRNIP1 PCDH18 KLK4 KLK8 H3C2 GATD1 NACC2 ZCCHC2 BLID NUMB C8orf76 IER5 NRBP2 RGS3 ACOT13 LY6K CHFR CAMSAP1 GARIN1A SSNA1 LRCH3 LRIG1 VAT1L TMUB1 MROH6
BLOC1S5 JMY ZC3H7A JAKMIP3 RAB38 SELENOS DMBT1 C22orf23 IFNA6 HBM ALDH5A1 IGFBP7 KCNK15 CDH9 KCNIP2 LRIT2 KCTD17 ZNF394 VPS26B SYAP1 MATK RNF139 EN2 TMEM235 CEP78
GUCD1 AAMDC DHRS4 ST14 CYB5D1 DEDD ASB1 KLHDC3 NYX SPSB4 EPM2AIP1 PDCD1 INKA1 RAB12 DNAAF2 CDS1 PTGES FOXC2 DCAF16 PDZD11 TMEM52 ZNF185 PHYKPL NQO1 SETD6
ARSA RAET1G DHRS11 MOSMO ERVFRD-1 ZC3HAV1 RAB32 BAG1 PINK1 AP2B1 FOXH1 ULBP2 HOXC5 STRN3 FSCN3 KLF12 CCNI RAPGEF2 PRKAB1 PITPNA CAPN1 CAPRIN2 NRK VAX2 INPP5E
KCNMA1 TESK1 SHISAL1 GSTO1 ASB18 GATD3 SLC52A3 SYT3 COQ9 DOCK7 ADGRF3 FNDC10 DKK1 HBZ FNDC11 TCF25 GFUS LRRC59 SLC18A1 RIPK2 TRIM23 HPS6 SFRP2 H1-1 LAMP5
ALOX12B ZNF699 SH3YL1 RLN3 LARP4B SLC4A1AP ROPN1L DIP2A ARL14 LCAT TPP2 RUFY3 ARHGEF39 FRMPD2 SPANXB1 LPAR1 HSPH1 TSPAN12 ITGA5 SCNN1A SH3KBP1 MRM1 PPP1R14A TRMT61B FGF14
RTL5 TRIO NSUN5 METRN SAT2 FKBP4 SPATA2L DLC1 SLC33A2 NEDD9 GORASP1 SMIM17 ARL4C TRIM41 MYOZ3 CST7 SRXN1 MOBP ZFP41 HPSE BTBD17 CLN3 NIPSNAP3B GLT8D1 PRAM1
ELOVL1 TNFSF13B TMF1 IDH1 ARL10 FAM193B PDE3A TMEM64 OR2A2 GLI4 RBBP7 PLA2G1B DNAH5 TNFRSF12A CAMK2N1 AFDN NAPRT CCNYL1 CFAP299 CCNY GAMT TOR1AIP1 FBXO31 OVCA2 RNF169
PIGB GPC1 DOCK10 CIDEA NTAN1 OSBPL8 TRIM49D1 HOXD4 TBC1D12 TMEM33 BHLHE23 ACKR4 CBR3 SNTG2 CPE H2AZ2 RBPJ MYO19 OR2AG1 EML2 UPRT SGK1 NHERF2 SLC15A3 LOXL2
ICMT CUEDC2 C6orf58 TRMU BCAN MYL5 NR1H4 NKX2-4 SERINC2 PKP3 STPG2 TLCD2 KIAA1328 CYS1 JMJD8 SUMO3 PFKFB4 DNHD1 KLHL9 EEF1AKMT2 FBXL15 BDH1 TSSK4 PODXL ARHGEF4
HLA-A CORO1C RAB3A NDUFA7 CDH2 FBLN1 DDX60 COPS9 TECRL SPATA20 PHF19 ACBD3 GCHFR MANSC1 TMEM169 RNF224 H3C7 PIH1D1 ALOXE3 APEX1 BIN1 PPP1CC B3GNT6 MAST4 PIMREG
UMODL1 HOXB8 PLEKHG6 PIGQ PCDHGB2 GPRIN2 MESP2 CBY3 RETREG1 KCTD21 LRP3 ZXDB FEM1C MAGI1 EEF1AKMT4 GAS2L2 USP47 KREMEN2 SNAI3 BTG1 GSDMD SACS FKBP15 DOCK5 RMDN1
MOCS2 KCTD11 SIRT7 ID1 ADSS1 C4orf46 TOM1L1 HOXB9 CBR4 MST1R SCRN2 SLC12A6 ISOC1 CRYGB MYO1C EEF1D NAGPA PGF CDK5 BOLL TMC2 ARRDC1 C20orf202 EVA1A F11
NAV3 ZDHHC17 FAM174C DHRS7 NRXN3 PALM ADGRB1 CPA2 DFFB TMEM276 DNPH1 GDF11 HELQ WDR27 DPH7 RAB20 RBM34 KRTAP20-2 ADAMTS10 BRAF PREP TENT4B CDK19 TSSC4 EID3
SH2D3C PPIP5K1 SEZ6 PROZ SH3PXD2A MAPK15 RAB5A CLMP CYP2A13 TCAF1 MEGF6 NTSR2 KRTAP4-4 MAP3K21 PGBDF ABCB6 FAM180A ATOH7 THY1 LMNTD2 FGD4 AASDH OSER1 NPFFR1 TRIM46
ANKRD54 MCCD1 CDYL2 OR4K2 NIPSNAP2 PSD4 TRIM60 VCPKMT CRK PPDPF EIF4EBP2 CTSZ IRF3 GLTP FAM89A SMIM18 HINT2 H3C12 RAB25 ADORA2A DVL3 CREB3 IRF2BP1 TRIOBP RIC8A
STRN VPS9D1 SAFB FETUB RBM6 PRMT2 GP9 GALNT7 RPRD1A OAS2 CALML6 MSX1 PRXL2C ZNF638 FBXO16 MID2 ENTPD8 GGCX TENT5A H3C1 H1-3 MX2 NECAP1 VMAC SYT7
SHANK1 PARP12 GIN1 IFT54 MYRIP S100A13 MECR SIRT2 RAB26 SLITRK5 MTNR1A DLX2 HR ATOSB PLEKHG4 CFAP300 PNKD DNAI3 IQCF1 PDE4A CRYGC BRK1 LENG9 ASAP3 MAP6
IFITM1 GABRB3 BPI UPF3A TKTL2 ZMYND10 RC3H1 CERT1 TNFRSF4 TPSAB1 FHIT STK38L HPS1 CEP128 TAS2R38 NAGLU VWA1 ZNF174 PLCB3 RAD54B PPP2R5C NRARP SOX18 KCNK12 TMEM106C
MSI1 MAP9 KLF10 EVA1B PRDM8 WDR17 HSD17B7 TMPPE RHOG HDAC8 ZBTB45 SHISA7 CCR10 VGLL3 TRAPPC9 PAOX SEPTIN2 RCN1 ZNF384 C1orf74 PDXK TMEM44 PDE4B NBPF3 HSD11B1L
SARAF BDNF PGAM5 PTPN18 PRICKLE3 PANK3 PALM3 SPATA24 OSTM1 DCAF8L1 WFDC5 MSN MORN1 CHST15 CRTAP ASNS SCO1 LAD1 RPA4 EFCAB14 CLDN25 NAP1L1 SLC6A8 RASGEF1A HDDC2
LYPLA1 C2CD4C OGFR DAXX IRF9 ARL4D CDC50B IGF2R SHROOM2 TMIE SOCS4 NUDCD2 ZNF839 AKAP10 GCNT2 HEATR5B SPAST CTNND1 TTL ZXDA PPIP5K2 EGLN1 DUSP22 CCDC170 STX10
SWSAP1 H2AC21 USP24 OR51B6 PCK1 ABCA2 MORF4L1 TGM5 HRH3 H3C3 EFCC1 FBXO47 TCTN1 CDH5 TCEA2 ANAPC13 GPR179 TSPAN13 USP19 TIGD5 PROC NOAZFP APEH CLDN7 PHF20L1
KDM5A SHOC1 DNAAF5 DCLK1 KAT2B TESMIN UBE2A FASTKD3 SVEP1 SLC9D1 ST8SIA1 CXCL1 SOX15 OR4M1 SLC16A11 RAB39A SLC26A11 TJP3 TXK ZFAND3 GAN BOK ZNF250 EPHA1 OR2B6
IGFLR1 SIRT3 CSRNP3 ANKRD33 OR8B12 MEMO1 C8orf88 AP5Z1 NEU1 H4C4 CYP2E1 ZNF696 SIVA1 ARL6IP6 SERPINF1 CD68 PIGW PIWIL3 VIL1 GALR3 KLHDC10 JUN CD33 IRF7 ALOX12
TLN2 OVGP1 STAT2 TAF4 TAMALIN SULT4A1 PAFAH1B3 GGA3 ALDH4A1 TEAD4 DCST1 PCGF2 STAC CAPS MIB2 LOXL3 OR51Q1 KRTAP4-8 PTN MLC1 CTTN STUB1 NLRP8 LIPT2 RELT
ZNF775 MED16 NIPAL2 PROK2 TRIM38 AMBP SCG2 TXNDC17 BCAP31 MISP SEC14L5 GGNBP2 FAM24B C18orf54 CCDC9 PXDC1 ZNF281 STAG1 RNASEH2C CHAC2 SLC5A4 FOXO3 METTL23 CCDC177 PLD3
COL6A3 SELE TXLNA PSPC1 CHML KIFC2 CYB561 HDHD3 OXLD1 SLC25A1 C8orf74 BARX2 MAML1 SPARCL1 MDP1 TIRAP SH3D19 ZEB2 EHMT1 CCDC106 BFSP1 SHISA4 KLHDC1 DACT3 BLOC1S6
GAREM2 C1QL1 SLC19A1 PAQR6 ZBTB38 CSGALNACT1 TRIM61 GRK6 CCDC74B ASIC2 SPATA4 PIWIL4 ZFAND6 YTHDC2 METTL26 BCLAF3 FAAP20 DEFB135 TUBB2B SETD9 PCSK5 HSD17B2 LIMD2 PXMP2 GMFG
EXOG NENF HECTD1 SNX21 CHRND ITGB6 TMC8 PHLPP2 TAPBPL GRM6 LMOD3 ZNF514 GDE1 TAF3 SMIM22 DUSP28 ABCA3 TMEM238 SDS TUSC2 KCTD15 CENPF PRADC1 ZNF276 ABHD11
RAP2A TXNDC11 SLC60A2 ZNF622 HES4 HES3 ARPP19 SETD5 ALG12 NGB KIAA1143 PTK6 ALLC SLC17A7 RHPN1 UNKL GRID2IP SGCE PLBD2 PIAS1 CBL NUAK1 BORCS6 IQCC SPOCK3
NXT2 SERPINB13 GNPDA1 GYPE PHPT1 UBL4A ARHGEF9 MMACHC SCIMP DCAF4 RBPMS2 CTSK EAF2 IGSF22 G0S2 BCAS3 ATOH1 CCDC88C SERF2 POLG TAGLN ST3GAL6 MAST1 PPM1D KHDRBS3
PSMC3IP NFAT5 AIF1L ATRX ARL13B ELOA2 RTP4 COG6 ABHD1 RERG SIX1 ETV3L AADAC HOXC10 JAM3 NUP42 CFAP418 ATP5MC1 TMIGD1 TEAD1 ZNF417 D2HGDH PPP1R3E IFFO1 PEX11A
HAPLN4 YWHAG TRIP4 PAK3 SRRD HDAC11 SERINC4 RNF39 MAPRE1 OR5M1 ARF3 STRA6 CD2AP IGFL2 SLC25A11 DNER CTPS2 PAQR4 RBBP8NL GATAD2A GNB2 REXO4 KCNRG RILP CHSY3
ZFP36L2 KIF15 RDM1 MYG1 HSF4 LARP4 NCBP3 DLX1 TRIM28 UPK2 FXYD2 TOR4A TMEM127 SYT8 ZNF155 MEAK7 H3C4 PCDHA9 SELENOO NBEA CIMIP2A TRDN RDH5 PRCD UBE2Z
ALDH7A1 EPN3 IRF2 KLHL14 MANBA H1-2 HILPDA PHF24 MKRN1 PLEKHO2 REM1 TMPRSS13 BIVM C16orf86 BTBD7 MMP20 SLC25A28 LCN6 TAS2R10 TLCD1 DIABLO SCUBE1 NEMF TCTN3 ZIK1
SERHL2 TMPRSS11A ARHGDIG HPDL ZNF511 CACFD1 ELMO2 FAM53A TCN2 CITED2 PBDC1 NDUFS3 ZNF425 SDR39U1 POC1B SCRIB BPNT1 LMNA SETD2 CUTA LANCL3 NXNL2 CAMSAP2 C17orf58 ANKEF1
ITM2B GLIPR1L2 MGAT2 PTPN1 CIMAP1C FAM117B PABPC1L TPBGL ITLN1 PLA2G4B CEP57L1 PCP2 TMEM218 PARP3 POC1A CHRNB1 BTG3 MAFA NRG2 CHM RCN3 OR14J1 BTBD3 KLF16 CFP
LYPD4 OTP CCDC43 KCNK18 EDRF1 NMRK2 CERS2 TSLIG3B WHR1 BHLHE41 OR13G1 RSAD1 HYAL2 TLX3 UBALD2 PAX6 KIF2C BTN3A1 FRMD5 ANAPC7 GALNT14 ARPP21 TMPO ARF5 OR1L6
HCFC1R1 TECR HMGN1 KRTAP12-4 FANCF SSX2IP FOXF2 RNF38 SLC36A1 CD302 MARCHF9 TM4SF4 VWA7 WDR83OS HIRIP3 EIF2AK4 TDP1 MDGA1 LEFTY1 ZNF500 PUM1 SCNM1 SLC38A2 BMPR1A CCNL2
SCYL2 RABAC1 CCDC137 SPAG6 IL15RA DPYS RMND5A PATE4 PCSK7 TEC FICD MZF1 KIT AP1S3 CCNT1 NRIP3 CD27 HMGXB4 ISYNA1 OR1D5 C3orf18 OR8D1 SCO2 MAP4K2 PLAC9
SIX2 TPGS1 OR2T2 PRODH2 ZNF468 OR4N2 FLNA ACHE TACC1 ATG3 SH3BP5L TEF MDFI AMMECR1 RCOR1 KIF1B ATN1 CS KCNJ11 PGM5
